Organism: Mus musculus
Source: Gene Ontology annotations
Aspect: biological process
Evidence codes: IEA electronic annotation; ISO sequence orthology

Genes annotated directly (3):
- Sult1b1 (sulfotransferase family 1B, member 1): involved in, IEA; ISO
- Sult2b1 (sulfotransferase family, cytosolic, 2B, member 1): involved in, IEA; ISO
- Sult1c1 (sulfotransferase family, cytosolic, 1C, member 1): involved in, IEA

Genes annotated directly: involved in, ISO (10):
- Sult2a5 (sulfotransferase family 2A, dehydroepiandrosterone (DHEA)-preferring, member 5)
- Sult2a1 (sulfotransferase family 2A, dehydroepiandrosterone (DHEA)-preferring, member 1)
- Sult2a8 (sulfotransferase family 2A, dehydroepiandrosterone (DHEA)-preferring, member 8)
- Sult2a6 (sulfotransferase family 2A, dehydroepiandrosterone (DHEA)-preferring, member 6)
- Sult2a2 (sulfotransferase family 2A, dehydroepiandrosterone (DHEA)-preferring, member 2)
- Sult2a7 (sulfotransferase family 2A, dehydroepiandrosterone (DHEA)-preferring, member 7)
- Sult2a4 (sulfotransferase family 2A, dehydroepiandrosterone (DHEA)-preferring, member 4)
- Sult2a3 (sulfotransferase family 2A, dehydroepiandrosterone (DHEA)-preferring, member 3)
- Enpp1 (ectonucleotide pyrophosphatase/phosphodiesterase 1)
- Sult1e1 (sulfotransferase family 1E, member 1)

Further genes annotated to more specific terms (2):
Papss1, Papss2

GO term: 3'-phosphoadenosine 5'-phosphosulfate metabolic process
The chemical reactions and pathways involving 3'-phosphoadenosine 5'-phosphosulfate, a naturally occurring mixed anhydride. It is an intermediate in the formation of a variety of sulfo compounds in biological systems.
Identifier: GO:0050427
Synonyms: 3'-phosphoadenosine 5'-phosphosulfate metabolism; 3'-phosphoadenosine 5'-phosphosulphate metabolic process; 3'-phosphoadenosine 5'-phosphosulphate metabolism; 3'-phosphoadenylyl-sulfate metabolic process; 3'-phosphoadenylyl-sulfate metabolism; adenosine 3'-phosphate 5'-phosphosulfate metabolic process
Parent terms: is a sulfur compound metabolic process; is a purine ribonucleotide metabolic process; is a purine ribonucleoside bisphosphate metabolic process; is a oxoacid metabolic process
Child terms with annotated genes: 3'-phosphoadenosine 5'-phosphosulfate biosynthetic process (2)
